Organism: Xenopus tropicalis
Source: Gene Ontology annotations
Aspect: molecular function
Evidence codes: IEA electronic annotation

Genes annotated directly (1):
- opn5 (opsin 5): enables, IEA

GO term: 11-cis retinal binding
Binding to 11-cis retinal, an isomer of retinal that plays an important role in the visual process in most vertebrates. 11-cis retinal combines with opsin in the rods (scotopsin) to form rhodopsin or visual purple. Retinal is one of the three compounds that makes up vitamin A.
Identifier: GO:0005502
Synonyms: 11-cis retinaldehyde binding
Parent terms: is a retinal binding
